Compound: TETRODOTOXIN
Species: Homo sapiens
Database: Probes & Drugs

Targets (9):
- SCN9A (sodium voltage-gated channel alpha subunit 9): blocker; biochemical pActivity 7.6
- SCN8A (sodium voltage-gated channel alpha subunit 8): blocker; biochemical pActivity 8.6
- SCN11A (sodium voltage-gated channel alpha subunit 11): blocker; biochemical pActivity 4.4
- SCN4A (sodium voltage-gated channel alpha subunit 4): blocker; biochemical pActivity 7.6
- SCN10A (sodium voltage-gated channel alpha subunit 10): blocker; biochemical pActivity 4.2
- SCN2A (sodium voltage-gated channel alpha subunit 2): blocker; biochemical pActivity 8.0
- SCN3A (sodium voltage-gated channel alpha subunit 3): blocker; biochemical pActivity 8.4
- SCN5A (sodium voltage-gated channel alpha subunit 5): blocker; biochemical pActivity 5.8
- SCN1A (sodium voltage-gated channel alpha subunit 1): blocker; biochemical pActivity 8.0
